Organism: Xenopus laevis
Source: Gene Ontology annotations
Aspect: biological process
Evidence codes: ISS sequence or structural similarity

Genes annotated directly (1):
- slc6a9.L (solute carrier family 6 member 9 L homeolog): acts upstream of or within, ISS

GO term: regulation of synaptic transmission, glycinergic
Any process that modulates the frequency, rate or extent of glycinergic synaptic transmission. Glycinergic synaptic transmission is the process of communication from a neuron to another neuron across a synapse using the neurotransmitter glycine.
Identifier: GO:0060092
Parent terms: is a modulation of chemical synaptic transmission
Regulates: regulates synaptic transmission, glycinergic
